Organism: Schizosaccharomyces pombe
Source: PomBase single-locus phenotype annotations

Genes whose perturbation gives this phenotype (2):
- hos2 (class 1 histone deacetylase Hos2): hos2delta (deletion, cell growth assay) PMID:9781677
- rpn11 (proteasome regulatory particle lid subunit RPN11): rpn11+ (wild_type, Overexpression, cell growth assay) PMID:7642144

Phenotype: normal growth on actinomycin D
A phenotype in which vegetative cell population growth is normal (i.e. indistinguishable from wild type) in a medium containing actinomycin D.
Identifier: FYPO:0001016
Synonyms: normal cell population growth in presence of actinomycin D; normal cell population growth on actinomycin D; normal vegetative cell population growth on actinomycin D
Parent terms: is a normal vegetative cell population growth
